Organism: Homo sapiens
Source: miEAA, miRTarBase mature

microRNAs (99):
- hsa-miR-29b-3p
- hsa-miR-21-5p
- hsa-miR-378a-3p
- hsa-miR-20b-5p
- hsa-miR-4796-3p
- hsa-miR-335-5p
- hsa-miR-4251
- hsa-miR-4683
- hsa-miR-6769a-3p
- hsa-miR-378i
- hsa-miR-362-3p
- hsa-miR-302a-5p
- hsa-miR-93-5p
- hsa-miR-452-5p
- hsa-miR-562
- hsa-miR-302b-3p
- hsa-miR-125a-5p
- hsa-miR-7844-5p
- hsa-miR-4638-3p
- hsa-miR-106b-5p
- hsa-miR-378b
- hsa-miR-4752
- hsa-miR-5703
- hsa-miR-329-3p
- hsa-miR-4323
- hsa-miR-4676-3p
- hsa-miR-138-2-3p
- hsa-miR-373-3p
- hsa-miR-620
- hsa-miR-9-3p
- hsa-miR-302c-3p
- hsa-miR-20a-5p
- hsa-miR-302e
- hsa-miR-4693-5p
- hsa-miR-1270
- hsa-miR-422a
- hsa-miR-548n
- hsa-miR-548l
- hsa-miR-372-3p
- hsa-miR-6833-5p
- hsa-miR-421
- hsa-miR-520e-3p
- hsa-miR-142-5p
- hsa-miR-190a-3p
- hsa-miR-641
- hsa-miR-4319
- hsa-miR-539-5p
- hsa-miR-520d-3p
- hsa-miR-6835-3p
- hsa-miR-6083
- hsa-miR-520c-3p
- hsa-miR-378f
- hsa-miR-548c-3p
- hsa-miR-4719
- hsa-miR-302a-3p
- hsa-miR-378c
- hsa-miR-520b-3p
- hsa-miR-4732-3p
- hsa-miR-125b-5p
- hsa-miR-3609
- hsa-miR-106a-5p
- hsa-miR-378h
- hsa-miR-505-3p
- hsa-miR-124-3p
- hsa-miR-4660
- hsa-miR-4422
- hsa-miR-4802-3p
- hsa-miR-4690-5p
- hsa-miR-7853-5p
- hsa-miR-5590-3p
- hsa-miR-548ah-5p
- hsa-miR-378d
- hsa-miR-4531
- hsa-miR-302d-3p
- hsa-miR-3943
- hsa-miR-520a-3p
- hsa-miR-646
- hsa-miR-105-5p
- hsa-miR-378e
- hsa-miR-676-5p
- hsa-miR-526b-3p
- hsa-miR-345-3p
- hsa-miR-3617-5p
- hsa-miR-17-5p
- hsa-miR-4324
- hsa-miR-9-5p
- hsa-miR-410-3p
- hsa-miR-7847-3p
- hsa-miR-4668-5p
- hsa-miR-892c-3p
- hsa-miR-29a-3p
- hsa-miR-4742-5p
- hsa-miR-670-5p
- hsa-miR-519d-3p
- hsa-miR-29c-3p
- hsa-miR-7159-5p
- hsa-miR-494-3p
- hsa-miR-4516
- hsa-miR-4434

microRNA set: REST
